Organism: Mus musculus
Source: miEAA, GO Annotations indirect mature

microRNAs (4):
mmu-miR-19a-3p, mmu-miR-19b-3p, mmu-miR-340-5p, mmu-miR-669n

microRNA set: fatty acid beta-oxidation using acyl-CoA dehydrogenase (GO:0033539)
